Organism: Schizosaccharomyces pombe
Source: Gene Ontology annotations
Aspect: molecular function
Evidence codes: EXP inferred from experiment; IBA biological aspect of ancestor; IDA direct assay; IMP mutant phenotype

Genes annotated directly (3):
- sad1 (protein Sad1): enables, IMP (part of mitotic spindle pole body insertion into the nuclear envelope) PMID:28619713
- kms2 (protein Kms2): enables, EXP (part of mitotic spindle pole body insertion into the nuclear envelope) PMID:28619713
- cut11 (spindle pole body docking protein Cut11): enables, IDA (happens during mitotic M phase) PMID:9763447; IBA

GO term: spindle pole body-nuclear membrane anchor activity
The binding activity of a molecule that brings together a mitotic spindle pole body and the nuclear membrane, in order to maintain specific membrane location of the spindle pole body.
Identifier: GO:0106166
Synonyms: nuclear membrane-spindle pole body anchor activity; spindle pole body nuclear membrane anchor activity
Parent terms: is a protein-membrane adaptor activity; is a spindle pole body anchor activity
